TG(24:1(15Z)/20:0/20:2n6)
Homo sapiens, Harmonizome dataset HMDB Metabolites of Enzymes

Link: http://www.hmdb.ca/metabolites/HMDB51984
Set type: metabolite
Association: protein-metabolite associations by manual literature curation
Measurement: association by literature curation

Genes (34):
DGAT2, APOE, P4HB, PNPLA4, MOGAT1, APOC3, MOGAT3, APOA1, MGLL, APOB, LIPE, LIPA, APOA5, SLC27A1, CD36, LIPG, PNLIPRP2, CPT1B, PNPLA3, PLB1, PNLIP, MTTP, PNLIPRP1, LIPC, DGAT1,
LPL, CPT2, APOA4, CETP, CES1, MOGAT2, CEL, CPT1A, LIPF
